microRNA set: NUP85
Species: Homo sapiens
Database: miEAA, miRTarBase mature

microRNAs (24):
hsa-miR-4649-3p hsa-miR-6808-5p hsa-miR-5584-5p hsa-miR-1827 hsa-miR-6893-5p hsa-miR-4312 hsa-miR-4478 hsa-miR-6747-3p hsa-miR-3929 hsa-miR-9500 hsa-miR-665 hsa-miR-596 hsa-miR-6884-5p hsa-miR-324-5p hsa-miR-6822-5p hsa-miR-7160-5p hsa-miR-4722-5p hsa-miR-940 hsa-miR-4768-3p hsa-miR-6767-3p hsa-miR-6750-5p hsa-miR-6077 hsa-miR-485-5p hsa-miR-4763-5p
